GO Biological Process Annotations 2023
Organism: Homo sapiens
Source: Harmonizome
curated annotations of genes with biological processes

regulation of mononuclear cell proliferation: CRP, CSF1, IL12A, IL12B, LILRB1
  Any process that modulates the frequency, rate or extent of mononuclear cell proliferation. (Gene Ontology, GO_0032944)
striatal medium spiny neuron differentiation: INHBA, SHANK3, ZSWIM6
  The process in which a relatively unspecialized cell acquires specialized features of a medium spiny neuron residing in the striatum. (Gene Ontology, GO_0021773)
subtelomeric heterochromatin formation: ATRX, EZH1, EZH2, INSL6, SIRT2, SIRT6
cell migration involved in vasculogenesis: PDGFRB, TBX5
  The orderly movement of a cell from one site to another that will contribute to the differentiation of an endothelial cell that will form de novo blood vessels and tubes. (Gene Ontology, GO_0035441)
interleukin-18-mediated signaling pathway: AKT1, IL18, IL18R1, IL18RAP, PDGFB
  A series of molecular signals initiated by the binding of interleukin-18 to a receptor on the surface of a cell, and ending with regulation of a downstream cellular process, e.g. transcription. (Gene Ontology, GO_0035655)
telomerase RNA localization: WRAP53
interleukin-8-mediated signaling pathway: CXCR2
  A series of molecular signals initiated by the binding of interleukin-8 to a receptor on the surface of a cell, and ending with regulation of a downstream cellular process, e.g. transcription. (Gene Ontology, GO_0038112)
neuroblast delamination: AKNA
ER-dependent peroxisome localization: PEX16
response to serotonin: TGM2
chemorepulsion of dopaminergic neuron axon: RYK
luteinizing hormone signaling pathway: EREG, LHCGR
  The series of molecular signals mediated by luteinizing hormone. (Gene Ontology, GO_0042700)
signal clustering: SEMA5A
  Grouping of multiple copies of a signal at a cellular location. May promote receptor clustering and alter the signal transduction response. (Gene Ontology, GO_1990256)
fibroblast migration: AKT1, CCN3, IQGAP1, PDLIM1, TNS1
  Cell migration that is accomplished by extension and retraction of a fibroblast pseudopodium. A fibroblast is a connective tissue cell which secretes an extracellular matrix rich in collagen and other macromolecules. (Gene Ontology, GO_0010761)
regulation of cell projection assembly: CCL19, FAM110C
  Any process that modulates the rate, frequency, or extent of cell projection assembly. (Gene Ontology, GO_0060491)
'de novo' NAD biosynthetic process: HAAO, IDO1, IDO2, NADSYN1
  The chemical reactions and pathways resulting in the formation of nicotinamide adenine dinucleotide (NAD), beginning with the synthesis of tryptophan or aspartate from simpler precursors; biosynthesis may be of either the oxidized form, NAD, or the reduced form, NADH. (Gene Ontology, GO_0034627)
centrosome-templated microtubule nucleation: CEP192, NIN
  The 'de novo' formation of a microtubule, in which tubulin heterodimers form metastable oligomeric aggregates from the centrosome. (Gene Ontology, GO_0090222)
peptidyl-cysteine deglycation: PARK7
positive regulation of osteoclast development: TYROBP
  Any process that activates or increases the frequency, rate or extent of osteoclast development. (Gene Ontology, GO_2001206)
mitochondrial threonyl-tRNA aminoacylation: TARS2
  The process of coupling threonine to threonyl-tRNA in a mitochondrion, catalyzed by threonyl-tRNA synthetase. In tRNA aminoacylation, the amino acid is first activated by linkage to AMP and then transferred to either the 2'- or the 3'-hydroxyl group of the 3'-adenosine residue of the tRNA. (Gene Ontology, GO_0070159)
dGDP metabolic process: GUK1, NUDT18
  The chemical reactions and pathways involving dGDP, deoxyguanosine diphosphate, (2'-deoxyguanosine 5'-diphosphate). (Gene Ontology, GO_0046066)
response to bacterial lipopeptide: TIRAP, TLR10, TLR2
  Any process that results in a change in state or activity of an organism (in terms of movement, secretion, enzyme production, gene expression, etc.) as a result of a bacterial lipopeptide stimulus. (Gene Ontology, GO_0070339)
positive regulation of neurotransmitter uptake: PRKN
  Any process that activates or increases the frequency, rate or extent of the directed movement of a neurotransmitter into a neuron or glial cell. (Gene Ontology, GO_0051582)
cellular response to bacterial lipoprotein: TIRAP, TLR10, TLR2
  Any process that results in a change in state or activity of a cell (in terms of movement, secretion, enzyme production, gene expression, etc.) as a result of a bacterial lipoprotein stimulus. (Gene Ontology, GO_0071220)
intermediate mesodermal cell differentiation: BMP4
  The process in which a relatively unspecialized cell acquires specialized features of an intermediate mesoderm cell. (Gene Ontology, GO_0048392)
regulation of odontoblast differentiation: CEBPB, DSPP, SERPINE1
positive regulation of synoviocyte proliferation: SAAL1, TNF
regulation of aldosterone metabolic process: CLCN2
  Any process that modulates the frequency, rate or extent of the chemical reactions and pathways involving aldosterone. (Gene Ontology, GO_0032344)
regulation of developmental pigmentation: TPCN2, VPS33A
  Any process that modulates the frequency, rate or extent of the developmental process that results in the deposition of coloring matter in an organism. (Gene Ontology, GO_0048070)
regulation of skeletal muscle cell proliferation: ANGPT1, ANHX, CFLAR, MYOG, SIX1
  Any process that modulates the frequency, rate or extent of skeletal muscle cell proliferation. (Gene Ontology, GO_0014857)
